# Autosomal recessive omodysplasia ORPHA:93329

Organism: Homo sapiens
Source: Enrichr library Orphanet Augmented 2021
Set type: genes associated with a disease
Resource: http://www.orphadata.org/

Genes (101):
- AADAT (aminoadipate aminotransferase)
- ADAMTS12 (ADAM metallopeptidase with thrombospondin type 1 motif 12)
- ADGRL2 (adhesion G protein-coupled receptor L2)
- AMOTL2 (angiomotin like 2)
- ANK2 (ankyrin 2)
- ANTXR1 (ANTXR cell adhesion molecule 1)
- CACNA2D1 (calcium voltage-gated channel auxiliary subunit alpha2delta 1)
- CALD1 (caldesmon 1)
- CAP2 (cyclase associated actin cytoskeleton regulatory protein 2)
- CDH2 (cadherin 2)
- CHST3 (carbohydrate sulfotransferase 3)
- CNN3 (calponin 3)
- COL4A1 (collagen type IV alpha 1 chain)
- COL4A2 (collagen type IV alpha 2 chain)
- COL5A2 (collagen type V alpha 2 chain)
- COL6A1 (collagen type VI alpha 1 chain)
- CPE (carboxypeptidase E)
- CRMP1 (collapsin response mediator protein 1)
- DDAH1 (dimethylarginine dimethylaminohydrolase 1)
- DPYSL3 (dihydropyrimidinase like 3)
- DZIP1 (DAZ interacting zinc finger protein 1)
- EDNRA (endothelin receptor type A)
- EFNB3 (ephrin B3)
- ENAH (ENAH actin regulator)
- FAT1 (FAT atypical cadherin 1)
- FAT4 (FAT atypical cadherin 4)
- FBXL7 (F-box and leucine rich repeat protein 7)
- FERMT2 (FERM domain containing kindlin 2)
- FIGN (fidgetin, microtubule severing factor)
- FKBP10 (FKBP prolyl isomerase 10)
- FN1 (fibronectin 1)
- FNDC4 (fibronectin type III domain containing 4)
- FSTL1 (follistatin like 1)
- GFRA1 (GDNF family receptor alpha 1)
- GJA1 (gap junction protein alpha 1)
- GNG12 (G protein subunit gamma 12)
- GPC6 (glypican 6)
- GPR176 (G protein-coupled receptor 176)
- HSPA12A (heat shock protein family A (Hsp70) member 12A)
- ID4 (inhibitor of DNA binding 4)
- IGFBP5 (insulin like growth factor binding protein 5)
- KCNJ8 (potassium inwardly rectifying channel subfamily J member 8)
- KCNT2 (potassium sodium-activated channel subfamily T member 2)
- KIRREL1 (kirre like nephrin family adhesion molecule 1)
- LAMB1 (laminin subunit beta 1)
- LAMB2 (laminin subunit beta 2)
- LAMC1 (laminin subunit gamma 1)
- LARP6 (La ribonucleoprotein 6, translational regulator)
- LGR4 (leucine rich repeat containing G protein-coupled receptor 4)
- LIFR (LIF receptor subunit alpha)
- LRCH2 (leucine rich repeats and calponin homology domain containing 2)
- LRIG3 (leucine rich repeats and immunoglobulin like domains 3)
- LRP6 (LDL receptor related protein 6)
- MAGI1 (membrane associated guanylate kinase, WW and PDZ domain containing 1)
- MAP1B (microtubule associated protein 1B)
- MID1 (midline 1)
- MMP16 (matrix metallopeptidase 16)
- MOCS1 (molybdenum cofactor synthesis 1)
- MPDZ (multiple PDZ domain crumbs cell polarity complex component)
- MYO1B (myosin IB)
- NCKAP1 (NCK associated protein 1)
- NES (nestin)
- OBSL1 (obscurin like cytoskeletal adaptor 1)
- PARD3B (par-3 family cell polarity regulator beta)
- PCDH18 (protocadherin 18)
- PCDHB10 (protocadherin beta 10)
- PCDHB12 (protocadherin beta 12)
- PCDHB15 (protocadherin beta 15)
- PCDHB2 (protocadherin beta 2)
- PCDHB3 (protocadherin beta 3)
- PCDHB5 (protocadherin beta 5)
- PDZRN3 (PDZ domain containing ring finger 3)
- PLOD2 (procollagen-lysine,2-oxoglutarate 5-dioxygenase 2)
- PLS3 (plastin 3)
- PRICKLE2 (prickle planar cell polarity protein 2)
- PRKD1 (protein kinase D1)
- PRKG1 (protein kinase cGMP-dependent 1)
- PTPN21 (protein tyrosine phosphatase non-receptor type 21)
- PTPRG (protein tyrosine phosphatase receptor type G)
- RAI14 (retinoic acid induced 14)
- RBFOX2 (RNA binding fox-1 homolog 2)
- RND3 (Rho family GTPase 3)
- ROBO1 (roundabout guidance receptor 1)
- SDC2 (syndecan 2)
- SFRP1 (secreted frizzled related protein 1)
- SGCE (sarcoglycan epsilon)
- SLC16A2 (solute carrier family 16 member 2)
- SLIT2 (slit guidance ligand 2)
- SMARCA1 (SNF2 related chromatin remodeling ATPase 1)
- SNX7 (sorting nexin 7)
- SYDE1 (synapse defective Rho GTPase activating protein 1)
- TEAD1 (TEA domain transcription factor 1)
- TENM3 (teneurin transmembrane protein 3)
- TJP1 (tight junction protein 1)
- TLN2 (talin 2)
- TMEM47 (transmembrane protein 47)
- TRAM1L1 (translocation associated membrane protein 1 like 1)
- TUSC3 (tumor suppressor candidate 3)
- WASF3 (WASP family member 3)
- YAP1 (Yes1 associated transcriptional regulator)
- ZFHX4 (zinc finger homeobox 4)
